Organism: Bos taurus
Source: Gene Ontology annotations
Aspect: biological process
Evidence codes: IBA biological aspect of ancestor; IEA electronic annotation; ISS sequence or structural similarity

Genes annotated directly (6):
- F1MNS7: involved in, IEA
- KMT2D (lysine methyltransferase 2D): involved in, IEA
- PAGR1 (PAXIP1 associated glutamate rich protein 1): involved in, IBA
- PAK1 (p21 (RAC1) activated kinase 1): involved in, ISS
- SRARP (steroid receptor associated and regulated protein): involved in, IBA
- WBP2 (WW domain binding protein 2): involved in, IEA

GO term: positive regulation of intracellular estrogen receptor signaling pathway
Any process that activates or increases the frequency, rate or extent of the activity of an intracellular estrogen receptor signaling pathway.
Identifier: GO:0033148
Parent terms: is a positive regulation of intracellular steroid hormone receptor signaling pathway; is a regulation of intracellular estrogen receptor signaling pathway
Regulates: positively regulates estrogen receptor signaling pathway
